chorion ectoderm
Mus musculus, Alliance of Genome Resources curated wild-type expression

Identifier: EMAPA:16113
Parent terms: is a extraembryonic ectoderm; part of chorion
Aspect: anatomical structure

Genes expressed here (35):
- Sfmbt2 (Scm-like with four mbt domains 2): (TS11, RNA in situ) PMID:17302988
- Rhox6 (reproductive homeobox 6): (TS13, RNA in situ) PMID:10590477
- Pou3f1 (POU domain, class 3, transcription factor 1): (TS11, immunohistochemistry) PMID:8652411
- Sdc1 (syndecan 1): (TS11, immunohistochemistry) PMID:1765004
- Pagr1a (PAXIP1 associated glutamate rich protein 1A): (TS11, RNA in situ) PMID:24633704
- Runx1 (runt related transcription factor 1): (TS13, knock-in reporter) PMID:24632399
- Igf2 (insulin-like growth factor 2): (TS11, RNA in situ) PMID:1964408
- Sox2 (SRY (sex determining region Y)-box 2): (TS11, RNA in situ) PMID:12514105; (TS11, RNA in situ) PMID:24633704; 1 more
- Rybp (RING1 and YY1 binding protein): (TS11, immunohistochemistry) PMID:16055728
- Cdx2 (caudal type homeobox 2): (TS11, immunohistochemistry) PMID:8573715
- Mixl1 (Mix paired-like homeobox): (TS11, immunohistochemistry) PMID:24632399
- Fgfr2 (fibroblast growth factor receptor 2): (TS11, RNA in situ) PMID:8026341
- Gata1 (GATA binding protein 1): (TS12, RNA in situ) PMID:9028937
- Ly6e (lymphocyte antigen 6 family member E): (TS13, RNA in situ) PMID:23830620
- Tead3 (TEA domain family member 3): (TS11, RNA in situ) PMID:9671946
- Eomes (eomesodermin): (TS11, RNA in situ) PMID:11566864; (TS11, knock-in reporter) PMID:10716450
- Cldn3 (claudin 3): (TS12, RNA in situ) PMID:24633704
- Ahnak (AHNAK nucleoprotein): (TS12, immunohistochemistry) PMID:14516657; (TS11, RNA in situ) PMID:11284963; 1 more
- Irx3 (Iroquois related homeobox 3): (TS11, RNA in situ) PMID:9427753; (TS11, RNA in situ) PMID:9486539
- Ndrg1 (N-myc downstream regulated gene 1): (TS11, RNA in situ) PMID:17302988
- Smarca4 (SWI/SNF related, matrix associated, actin dependent regulator of chromatin, subfamily a, member 4): (TS11, immunohistochemistry) PMID:27185875
- T (brachyury, T-box transcription factor T): (TS12, immunohistochemistry) PMID:16545989; (TS11, immunohistochemistry) PMID:16545989
- Cited1 (Cbp/p300-interacting transactivator with Glu/Asp-rich carboxy-terminal domain 1): (TS11, RNA in situ) PMID:9533950
- Gata2 (GATA binding protein 2): (TS12, RNA in situ) PMID:9028937
- Dnajb6 (DnaJ heat shock protein family (Hsp40) member B6): (TS13, knock-in reporter) PMID:17409114; (TS13, immunohistochemistry) PMID:17409114
- Zic3 (zinc finger protein of the cerebellum 3): (TS11, RNA in situ) PMID:24859262
- Esrp1 (epithelial splicing regulatory protein 1): (TS11, RNA in situ) PMID:23233200
- Ly6a (lymphocyte antigen 6 family member A): (TS11, RNA in situ) PMID:24859262
- Bmp4 (bone morphogenetic protein 4): (TS11, RNA in situ) PMID:11566864
- H19 (H19, imprinted maternally expressed transcript): (TS11, RNA in situ) PMID:8026341
- Pdgfa (platelet derived growth factor, alpha): (TS11, RNA in situ) PMID:1451656
- Ccn1 (cellular communication network factor 1): (TS11, RNA in situ) PMID:24859262
- Dppa3 (developmental pluripotency-associated 3): (TS12, immunohistochemistry) PMID:22019303
- Akap17b (A kinase anchor protein 17B): (TS11, RNA in situ) PMID:17302988
- Atrx (ATRX, chromatin remodeler): (TS11, immunohistochemistry) PMID:16628246
